Organism: Danio rerio
Source: FishEnrichr library GO Biological Process 2018
Set type: genes annotated to a Gene Ontology biological process

Genes (12):
- robo2 (roundabout, axon guidance receptor, homolog 2 (Drosophila))
- mapk14a (mitogen-activated protein kinase 14a)
- casp3a (caspase 3, apoptosis-related cysteine peptidase a)
- pik3ca (phosphatidylinositol-4,5-bisphosphate 3-kinase, catalytic subunit alpha)
- ngfa (nerve growth factor a (beta polypeptide))
- casp9 (caspase 9, apoptosis-related cysteine peptidase)
- ngfb (nerve growth factor b (beta polypeptide))
- clstn1 (calsyntenin 1)
- pard3ab (par-3 family cell polarity regulator alpha, b)
- pik3cd (phosphatidylinositol-4,5-bisphosphate 3-kinase, catalytic subunit delta)
- pard6gb (par-6 family cell polarity regulator gamma b)
- plxna3 (plexin A3)

Set: regulation of collateral sprouting (GO:0048670)
